Factor: ZIC2 (Zic family zinc finger 2)
Species: Homo sapiens
Database: ChIP-Atlas target genes
Method: ChIP-seq peaks within 1 kb of the transcription start site, averaged over public experiments; at most 1,000 genes are listed

Genes ranked by mean peak score (1000):
CWC25, GPAM, RBM42, BRWD1, AP2B1, ACOX3, TRMT44, TRIAP1, PHF7, BAP1, NOC4L, DDX51, SSNA1, ANAPC2, NUP153, FANCD2, MAGOHB, MRM3, GLOD4, CCDC86, TBL3, HAUS5, PPIL4, ADPGK, ACAD9,
ATXN1L, SSU72, RFX1, SLC35E1, VPS37B, RLF, RNF166, CTU2, MRPL55, OGDH, LANCL2, ORMDL3, TBC1D22A, BRAF, LOXL3, DOK1, SRRD, HPS4, POMZP3, GARIN5A, EMC10, OXNAD1, DPH3, AASDH, ZNF438,
HECA, NUDT18, MRPL4, PDE4A, CTDP1, MTHFSD, SPAG4, ZSWIM7, TTC19, NDUFA10, RPS6KB2, CCDC124, JOSD2, MVK, NUP214, RPL9, LIAS, CCDC59, APTX, JARID2, RANBP2, PIK3R3, MAP3K13, ZNF335, KICS2,
ZNF721, PIGG, MTF2, RRM1, RCE1, BDP1, TRMT61B, ZNF593, C1orf232, TRIP6, SLC35F5, UBR4, RNPS1, RMDN3, RBM23, PELP1, DHDDS, RBM18, MRRF, SPTLC1, ATP9B, MTURN, JOSD1, RRP1, C1D,
PAK1, LMBR1, PEF1, UBE2H, GTF2H3, EIF2B1, RAB11B, CLPTM1L, NDC80, METTL4, TRAF4, FAM149B1, ECD, HES4, NOP9, DHRS1, RBKS, BABAM2, COMMD1, CASC3, NOLC1, WHR1, DXO, FAM76B, CEP57,
ZFAND2A, KPTN, BLOC1S5, RPLP2, RAD23A, LDAH, DUSP1, HGC6.3, MAPKAPK5, CDADC1, CORO2A, PINX1, MAGOH, FBXW7, CMTR1, LRRC8B, CCT4, RPL22, ING4, WFDC3, DNTTIP1, TFRC, GUK1, POLR1H, CDC5L,
DRC8, XRCC2, SRSF11, RNF139, TMEM259, RPL6, PTPN11, DUS2, DDX28, LRRC40, KIF15, KIAA1143, TSLIG2, TMEM208, FBXL9P, MAP3K7, CDC14B, TFPT, PRPF31, PURB, VPS37A, CNOT7, AOPEP, CREB3L2, PAF1,
TBPL1, TRMT5, SLC38A6, H3-3B, PSTK, HOMER1, SULT4A1, SIRT4, AMN1, UFSP2, DHX40, NDUFB2, TPT1, SYPL1, DYNLT2, ERMARD, THEM4, ZC3H3, SPHK2, RPL18, MC1R, LRRC57, HAUS2, AIG1, PDP1,
CMSS1, DHX36, C15orf61, ASB1, DNASE2, ZDHHC3, EXOSC7, ATR, NELFA, DST, ZNF529, ZNF382, USP36, SIVA1, RGS9, ESYT2, IPO11, CCNI, TAGLN2, GBA1, MFN2, UBFD1, EARS2, MRPL2, KLC4,
ARG2, GFRA3, XPNPEP3, ST13, TSC1, GFI1B, PEX11G, LMF2, AP5S1, ADAR, CD2AP, CSNK1G2, NEDD1, GSPT1, MDM4, SMCHD1, MED20, BYSL, PEX10, MLX, FAM131A, POLB, PLD1, NCBP2AS2, NCBP2,
RPS8, PRKRIP1, MYO18A, CLCN3, GNAS, ZNF547, TRAPPC2B, TPR, ODR4, NFX1, TRA2A, RNF7, EFCAB14, ZBTB21, MAP1LC3A, NUP42, IRF9, CCDC169-SOHLH2, CCDC169, ELL2, ZBTB37, AKIRIN1, RAB26, PSME3, KMT2A,
ELOVL5, RANBP6, ATP23, NCOA4, ZFPL1, CDCA5, SPIRE2, SRPRA, KLHL18, KIF9, QTRT2, CCDC191, TSC22D2, PGAP2, IBA57, ATG5, LOC101928764, COPS8, SLC25A37, STXBP3, TMEM237, COQ7, TEAD1, ZNG1E, RFC3,
RPS29, CCDC107, TIMP4, PRDM10, NTMT2, FABP6, PPT2, TSLIG3C, FAM20C, ZNG1C, SLC35B1, ARHGEF7, SLC25A33, RNF44, YARS1, S100PBP, TRIM8, R3HDM2, TTC1, MAPK8IP3, CDC37, IQGAP2, THADA, CABLES2, MED30,
MYCL, DNAJB12, ASF1B, ZNG1F, ANK1, NAA38, PTP4A2, CCNL1, ASL, SLC7A5, CHMP1B, SLC25A36, TNC, OXSR1, LSM2, SUPV3L1, MED9, FLOT2, ZNF268, AHCYL1, PTGER2, SH3RF2, PLEKHH3, TCF3, ZNF426,
GAS2L1, WDR53, FBXO45, TNFRSF14, PSKH1, LRP6, GRHL3, HINT3, NR1D2, NKIRAS1, PDE7A, RPP14, HTD2, TP53INP2, MTRES1, FDXACB1, CFAP68, SP7, GFI1, PSMD3, KRTAP4-12, KMT5C, LNPEP, ZNF839, EPHA2,
PFAS, SETD3, ITPR2, METTL25B, ISG20L2, TCFL5, GABARAPL1, ZZEF1, TUBGCP6, CYB5D2, NFKB2, ANAPC10, ABCE1, PWP1, CHLSN, SYNRG, TNFAIP1, IFT20, NCAPH2, KRTAP4-2, XXYLT1, GNAQ, PERP, GPR153, ZGRF1,
LARP7, WDR4, ILRUN, NUFIP1, GPALPP1, UST, THAP1, THUMPD1, CAPNS1, ZNF576, IRGQ, ZNF165, NTAN1, PLEKHA5, RCOR1, ZNF501, SLC25A42, NPHP1, BDKRB2, ZNF76, TMEM183A, ZNF367, SPEF2, LARP6, TMEM198,
CHPF, INIP, CENPE, RNASEH1, SF3B5, PISD, MLF1, LYNX1-SLURP2, LYNX1, GTF2IRD2B, SLC25A3, WDR74, GPSM3, DYNLL2, SH2B1, CDK11B, SNAPC3, MLF2, LARS1, DGKH, FAHD2A, G0S2, ARL4D, ZNF562, FDXR,
ELP1, ABITRAM, ACTN1, ENSA, BRD2, PLCD3, ACBD4, ZDHHC7, PIPOX, TMEM147, CAV1, ITFG2, TDRD7, DDX19A, PPP2CA, ATP6V0C, AJM1, FOXJ3, HCFC2, GLT8D2, APOBEC3F, WSB1, CENPW, MARCHF7, FBXO34,
SCMH1, POLR1F, SPAG9, TOB2, HMGN1, UBQLN1, FUT8, SGK3, BRD10, GGH, ICE1, TRAP1, PPP3R1, ESCO1, TMSB10, NEDD4L, CACYBP, GATA4, C12orf42, HES1, TSTD2, NCBP1, ZNF891, ZNF10, PMAIP1,
PPM1K, TMEM132B, WASHC5, NSMCE2, KRTAP2-1, CSPP1, COIL, CDK11A, UBAP2, RFFL, GAN, TEFM, RNF141, LRRFIP2, BRSK2, LOC102724594, U2AF1, ZNF200, WDR18, MTRR, FASTKD3, ALDH3A2, GPBP1, GLYCTK, S100A8,
MFAP4, SEPTIN9, DDRGK1, ZNF460, SHBG, SAT2, SH3BP2, CYTH1, UBC, DNAJC27, CCNK, NAF1, DUS4L-BCAP29, DUS4L, COG5, CLCC1, SLC39A1, LCOR, ELOVL1, MRPL34, UBALD1, REEP5, SPATC1L, LLGL2, MRPS17,
ATP5MC3, ABCF2, NR4A1, GMEB2, STOML1, CLTC, S1PR2, POT1, LAPTM4B, ZNF286A, BOD1, DAP, KDM5A, CCDC77, SPOUT1, BTBD9, C1orf74, FASTKD4, PMVK, CLASP2, ACADS, ERP29, MICOS13, HSD11B1L, ZC3H10,
PABIR1, STK17A, FDPS, DNAI3, TMEM9, TTC21B, CCNA2, RPH3AL, SPRYD4, RHEBL1, BAMBI, SPATA7, TAF4B, SMARCE1, MAP2K1, CUX1, MROH1, PARK7, GEM, PCGF1, SMARCA4, CHMP7, ZNG1B, SOWAHC, SEPTIN10,
HNRNPDL, PRSS12, TFCP2, BRMS1, TSPAN31, GSTT2B, GSTT2, DDT, NPHS1, NOC3L, FAM53C, CDC25C, FLCN, VARS2, FADS2, FADS1, TRMO, SLC4A2, MORF4L1, CDK5, TMEM116, SIRT2, NFKBIB, ZBTB20, NAA16,
MTRF1, MAFG, SNAPC5, ADAT1, ATP1A1, RET, MAN2A2, AFG2B, SOX18, GATM, ATP1B3, DNAJC30, BUD23, SCGB1D2, CDIP1, PEAK1, HMG20A, ZFAND6, PSMB2, MAPK1IP1L, WSCD2, LRRC8A, KYAT1, HSD17B4, PGBD4,
ENOSF1, EMC7, PHIP, ADNP2, PLAA, IFT74, ZC3H4, CSGALNACT1, DCLRE1B, AP4B1, RAD18, PPP2R5A, ANKRD46, PRKAA1, CENPN, PPP2R2D, IFT88, ITGB1, APOBEC3C, TMEM266, SLC39A14, UBE2L3, DDX10, SKIL, YME1L1,
GRB2, SPACA9, SECISBP2, AK8, SAP30BP, RECQL5, RRAGD, DYRK1B, WIZ, UCKL1, PANK2, CYREN, UBE2B, NXF1, GINS4, CDKL3, PUM3, NDUFV1, DTNBP1, FOXO3B, IKBKB, PRDM11, FN1, PPIG, TRIM28,
PPP4R3A, MECR, KLHL32, ENOPH1, LTN1, KHSRP, TXNL1, TMEM229B, PLEKHH1, RPRD1A, PLPP5, VGLL4, TRMT61A, RUFY4, EPHB1, RFC1, LUZP1, CRISPLD2, VARS1, YTHDC2, NKAIN1, MRPS15, CAMKK1, GTPBP10, PGGT1B,
CAV2, NUP54, PLEC, PDXDC1, FRAT1, CELF3, PACSIN2, MYO6, LSM14B, BIRC2, ZC3H18, ELP5, CTDNEP1, MSI2, ANGPTL2, RP1L1, GLIS2, RTF2, CTCF, TUFM, AKT2, SLC29A2, ERLIN2, CMIP, OPA3,
TBXAS1, HIPK2, MAP3K10, PITPNM2, FEM1A, SLC2A1, UQCC4, BEST3, USP30, EIF3H, GCH1, DYRK3, AMD1, DDX49, COPE, CLTB, DNAJC9, PRDX6, RRP1B, HSF2BP, ZNF266, CYSTM1, CREB3L4, ZNF184, RXRA,
MDM2, ISYNA1, ZMPSTE24, ZNF555, ADAMTS10, TYSND1, SOD2, RCOR3, RALGAPA1, OTUD6B, CFAP410, SKA3, MRPL57, NUCKS1, EXOSC9, ALS2, GNG11, SCARB1, BHLHE40, MMUT, KRTAP9-8, CENPQ, PPA2, NOS2, SERTAD3,
GPR137, ORAI3, ADIPOR1, CNTROB, ATRIP, UQCRQ, GDF9, DNAJB2, WDR75, PKN3, KANK2, CDC42EP4, ZNF543, COTL1, C11orf24, ADAMTS1, ATAD3A, PRRT4, PNPLA3, SDCCAG8, HAGH, FAHD1, CEP170, STAT5B, IL12A,
FAM177A1, NSMF, HIGD2B, BBS4, PRELID2, STARD3NL, CTSC, IGFBP7, SCNN1G, PCDHAC1, COX5A, BRMS1L, WTAP, KEAP1, ZNF83, NUP133, H4C8, TMEM50B, PPWD1, CENPK, ANTXR2, BET1, NRBF2, NANOS1, SLC2A8,
POFUT3, AIRIM, MYL5, UPF3A, SPTY2D1, PSMC4, ARHGAP45, FOS, EMC3, H4C5, DMTF1, KMT2D, GNG13, PPARGC1A, TRUB1, TLE1, SWI5, RBM15B, PDLIM3, GOLGA2, TOE1, MUTYH, ZNF614, PPIF, AP1G1,
THYN1, ACAD8, IRAK1BP1, CSNK1D, FASN, CTIF, GPRC5C, DPF1, GCNT2, THRA, ASS1, THBS3, MTX1, HERC6, ST6GALNAC2, LARP1, RAD52, CLSTN2, NEK1, HDAC1, DNAJC10, NFILZ, PDZD8, CCDC33, ZNF594,
PPP2R2A, NT5DC3, KLC1, B3GAT3, PRR3, H3C15, H3C14, TRMT1, SEPTIN8, SEPHS2, AMZ2, ZNF185, DBN1, CPVL, CFAP263, MYL6, ZNF143, PNRC1, CIAO2B, CES2, ID1, HNRNPU, PHF5A, HLTF, ACO2,
TMTC4, SPHK1, MAK16, ZFYVE27, USP14, PICALM, AP3S1, SNF8, BLCAP, KLHDC7A, KLHL7, BRD1, DHRS12, ARHGAP19, MIA3, FBXL3, HGS, ARL16, TSHZ3, TMED4, TIPRL, RPIA, SEC22B, LY6G6D, SNUPN,
PAK1IP1, C6orf52, SMN2, SMN1, AGRN, LIMS1, RNH1, TRNT1, TMEM71, PKN2, PHF20L1, MAP3K2, PLEKHJ1, ZNF3, RELB, CARS2, WNT7A, PIP4K2A, MIB2, ADGRE2, DGAT2, FIGNL1, ARHGAP22, CDK19, XAB2,
GHITM, SLC39A3, GRAMD1B, CDKN2C, MAFF, XRN2, HNRNPF, ZNF180, APOBEC3D, USPL1, HMGB1, RPL24, GPIHBP1, EDF1, SNX5, MGME1, FAAP20, KLF13, MDN1, CYCS, SLC16A3, MIF, C12orf43, FLOT1, FAM174A
